central nervous system neuron axonogenesis (GO:0021955)
Homo sapiens, miEAA, GO Annotations indirect mature

microRNAs (370):
hsa-let-7b-5p, hsa-miR-101-3p, hsa-miR-103a-3p, hsa-miR-105-5p, hsa-miR-106a-3p, hsa-miR-106a-5p, hsa-miR-106b-3p, hsa-miR-106b-5p, hsa-miR-107, hsa-miR-10a-5p, hsa-miR-10b-5p, hsa-miR-1226-3p, hsa-miR-1233-5p, hsa-miR-1237-3p, hsa-miR-1238-5p, hsa-miR-124-3p, hsa-miR-1244, hsa-miR-1248, hsa-miR-1250-3p, hsa-miR-1265, hsa-miR-1277-5p, hsa-miR-1278, hsa-miR-128-3p, hsa-miR-1287-5p, hsa-miR-1302,
hsa-miR-130a-3p, hsa-miR-130a-5p, hsa-miR-130b-3p, hsa-miR-1323, hsa-miR-1343-5p, hsa-miR-139-3p, hsa-miR-139-5p, hsa-miR-141-3p, hsa-miR-141-5p, hsa-miR-142-5p, hsa-miR-144-3p, hsa-miR-147a, hsa-miR-148a-3p, hsa-miR-148b-3p, hsa-miR-152-3p, hsa-miR-153-3p, hsa-miR-155-3p, hsa-miR-155-5p, hsa-miR-15b-5p, hsa-miR-16-5p, hsa-miR-17-3p, hsa-miR-17-5p, hsa-miR-181a-5p, hsa-miR-181b-5p, hsa-miR-181c-5p,
hsa-miR-181d-5p, hsa-miR-182-5p, hsa-miR-1827, hsa-miR-183-5p, hsa-miR-185-3p, hsa-miR-185-5p, hsa-miR-186-5p, hsa-miR-18a-5p, hsa-miR-1909-3p, hsa-miR-190a-3p, hsa-miR-190b-5p, hsa-miR-192-5p, hsa-miR-193a-3p, hsa-miR-193b-3p, hsa-miR-194-3p, hsa-miR-198, hsa-miR-19a-3p, hsa-miR-19b-3p, hsa-miR-200a-3p, hsa-miR-200a-5p, hsa-miR-200c-3p, hsa-miR-200c-5p, hsa-miR-204-5p, hsa-miR-205-5p, hsa-miR-20a-3p,
hsa-miR-20a-5p, hsa-miR-20b-5p, hsa-miR-21-3p, hsa-miR-21-5p, hsa-miR-210-3p, hsa-miR-2113, hsa-miR-2115-3p, hsa-miR-214-3p, hsa-miR-215-5p, hsa-miR-216a-5p, hsa-miR-216b-3p, hsa-miR-217-5p, hsa-miR-219a-2-3p, hsa-miR-22-3p, hsa-miR-221-3p, hsa-miR-222-3p, hsa-miR-224-5p, hsa-miR-2278, hsa-miR-23a-3p, hsa-miR-23b-3p, hsa-miR-25-3p, hsa-miR-26a-1-3p, hsa-miR-26a-2-3p, hsa-miR-26a-5p, hsa-miR-26b-5p,
hsa-miR-296-3p, hsa-miR-299-3p, hsa-miR-29a-3p, hsa-miR-29a-5p, hsa-miR-29b-3p, hsa-miR-29c-3p, hsa-miR-301a-3p, hsa-miR-301a-5p, hsa-miR-301b-3p, hsa-miR-302a-3p, hsa-miR-30a-5p, hsa-miR-30b-5p, hsa-miR-30c-5p, hsa-miR-30d-5p, hsa-miR-30e-5p, hsa-miR-3117-5p, hsa-miR-3125, hsa-miR-3127-3p, hsa-miR-3133, hsa-miR-3144-3p, hsa-miR-3144-5p, hsa-miR-3150a-3p, hsa-miR-3151-5p, hsa-miR-3175, hsa-miR-3191-3p,
hsa-miR-32-5p, hsa-miR-3201, hsa-miR-320a-3p, hsa-miR-324-3p, hsa-miR-329-3p, hsa-miR-335-5p, hsa-miR-34a-3p, hsa-miR-34a-5p, hsa-miR-34c-5p, hsa-miR-361-5p, hsa-miR-3611, hsa-miR-3612, hsa-miR-3617-5p, hsa-miR-3619-5p, hsa-miR-362-3p, hsa-miR-362-5p, hsa-miR-3652, hsa-miR-3658, hsa-miR-3667-3p, hsa-miR-3671, hsa-miR-3674, hsa-miR-3675-5p, hsa-miR-370-3p, hsa-miR-370-5p, hsa-miR-371a-5p,
hsa-miR-374a-3p, hsa-miR-375-3p, hsa-miR-376a-5p, hsa-miR-377-3p, hsa-miR-378a-3p, hsa-miR-382-5p, hsa-miR-3916, hsa-miR-3941, hsa-miR-3943, hsa-miR-421, hsa-miR-425-5p, hsa-miR-4257, hsa-miR-4272, hsa-miR-4283, hsa-miR-429, hsa-miR-4298, hsa-miR-4300, hsa-miR-4306, hsa-miR-4328, hsa-miR-4330, hsa-miR-4430, hsa-miR-4443, hsa-miR-4447, hsa-miR-4472, hsa-miR-4489,
hsa-miR-4495, hsa-miR-4505, hsa-miR-4524a-3p, hsa-miR-4524b-3p, hsa-miR-4530, hsa-miR-455-3p, hsa-miR-4641, hsa-miR-4644, hsa-miR-4648, hsa-miR-4652-5p, hsa-miR-4653-3p, hsa-miR-4670-3p, hsa-miR-4677-3p, hsa-miR-4679, hsa-miR-4688, hsa-miR-4703-3p, hsa-miR-4707-5p, hsa-miR-4716-3p, hsa-miR-4722-5p, hsa-miR-4723-5p, hsa-miR-4724-5p, hsa-miR-4731-3p, hsa-miR-4732-5p, hsa-miR-4764-5p, hsa-miR-4768-3p,
hsa-miR-4789-3p, hsa-miR-4789-5p, hsa-miR-4791, hsa-miR-4801, hsa-miR-484, hsa-miR-485-5p, hsa-miR-486-5p, hsa-miR-491-5p, hsa-miR-492, hsa-miR-494-3p, hsa-miR-494-5p, hsa-miR-495-3p, hsa-miR-497-3p, hsa-miR-499b-5p, hsa-miR-5003-5p, hsa-miR-500b-5p, hsa-miR-501-5p, hsa-miR-5010-3p, hsa-miR-5011-5p, hsa-miR-502-3p, hsa-miR-503-5p, hsa-miR-505-5p, hsa-miR-5091, hsa-miR-518c-3p, hsa-miR-5193,
hsa-miR-5195-5p, hsa-miR-5196-3p, hsa-miR-519a-3p, hsa-miR-519c-3p, hsa-miR-519d-3p, hsa-miR-520d-5p, hsa-miR-524-5p, hsa-miR-543, hsa-miR-548a-5p, hsa-miR-548aa, hsa-miR-548ab, hsa-miR-548ac, hsa-miR-548ad-5p, hsa-miR-548ae-5p, hsa-miR-548ak, hsa-miR-548am-5p, hsa-miR-548ap-3p, hsa-miR-548ap-5p, hsa-miR-548aq-5p, hsa-miR-548ar-5p, hsa-miR-548as-3p, hsa-miR-548as-5p, hsa-miR-548au-5p, hsa-miR-548av-3p, hsa-miR-548av-5p,
hsa-miR-548ay-5p, hsa-miR-548b-5p, hsa-miR-548bb-3p, hsa-miR-548bb-5p, hsa-miR-548c-5p, hsa-miR-548d-3p, hsa-miR-548d-5p, hsa-miR-548h-3p, hsa-miR-548h-5p, hsa-miR-548i, hsa-miR-548j-5p, hsa-miR-548k, hsa-miR-548l, hsa-miR-548o-5p, hsa-miR-548t-3p, hsa-miR-548w, hsa-miR-548y, hsa-miR-548z, hsa-miR-550a-3p, hsa-miR-551b-5p, hsa-miR-5587-3p, hsa-miR-559, hsa-miR-5590-5p, hsa-miR-5591-5p, hsa-miR-561-5p,
hsa-miR-5688, hsa-miR-5698, hsa-miR-574-5p, hsa-miR-5787, hsa-miR-582-5p, hsa-miR-600, hsa-miR-603, hsa-miR-607, hsa-miR-6074, hsa-miR-6090, hsa-miR-615-3p, hsa-miR-626, hsa-miR-634, hsa-miR-638, hsa-miR-641, hsa-miR-6499-3p, hsa-miR-650, hsa-miR-6501-3p, hsa-miR-6510-5p, hsa-miR-6512-5p, hsa-miR-652-5p, hsa-miR-656-3p, hsa-miR-660-3p, hsa-miR-6716-5p, hsa-miR-6722-3p,
hsa-miR-6726-5p, hsa-miR-6731-5p, hsa-miR-6734-3p, hsa-miR-6742-5p, hsa-miR-6743-5p, hsa-miR-6749-3p, hsa-miR-6755-3p, hsa-miR-6756-3p, hsa-miR-6758-5p, hsa-miR-6763-3p, hsa-miR-6763-5p, hsa-miR-6768-3p, hsa-miR-6774-3p, hsa-miR-6778-5p, hsa-miR-6786-3p, hsa-miR-6794-5p, hsa-miR-6796-5p, hsa-miR-6798-3p, hsa-miR-6798-5p, hsa-miR-6808-5p, hsa-miR-6810-5p, hsa-miR-6818-5p, hsa-miR-6825-5p, hsa-miR-6826-3p, hsa-miR-6826-5p,
hsa-miR-6827-5p, hsa-miR-6830-5p, hsa-miR-6832-5p, hsa-miR-6842-3p, hsa-miR-6847-5p, hsa-miR-6856-5p, hsa-miR-6859-5p, hsa-miR-6867-5p, hsa-miR-6868-3p, hsa-miR-6870-5p, hsa-miR-6873-5p, hsa-miR-6876-3p, hsa-miR-6880-5p, hsa-miR-6881-5p, hsa-miR-6884-5p, hsa-miR-6888-5p, hsa-miR-6893-3p, hsa-miR-6893-5p, hsa-miR-7-1-3p, hsa-miR-7-2-3p, hsa-miR-7111-5p, hsa-miR-718, hsa-miR-744-3p, hsa-miR-760, hsa-miR-761,
hsa-miR-7844-5p, hsa-miR-7847-3p, hsa-miR-7853-5p, hsa-miR-7856-5p, hsa-miR-8054, hsa-miR-8085, hsa-miR-8485, hsa-miR-873-3p, hsa-miR-877-3p, hsa-miR-889-3p, hsa-miR-889-5p, hsa-miR-9-3p, hsa-miR-920, hsa-miR-92a-1-5p, hsa-miR-92a-3p, hsa-miR-92b-3p, hsa-miR-93-3p, hsa-miR-93-5p, hsa-miR-939-5p, hsa-miR-940
